# TPT1-AS1

Organism: Homo sapiens
Source: miEAA, NPInter precursor

microRNAs (2):
- hsa-mir-206
- hsa-mir-98
